PRR7 (Homo sapiens): relations recorded in MSigDB transcription factor motif sets

PRR7 has its expression controlled by ATF4; ESRRA; GTF3A; HIF1A; HNF4A; IRF1; JUN; MAFG; MAX; MAZ; MYC; MYCN; MYOD1; NFE2; NFE2L1; NFE2L2; NR2F2; PAX4; PITX2; PPARA; SP1; TCF3; ZBTB14.